# FOXA2 (forkhead box A2) (part 6 of 11)

Organism: Homo sapiens
Source: UniBind robust binding sites
Method: ChIP-seq peaks with a well-placed motif match, within 1000 bases of a transcription start site; from most of the collection's experiments

Genes with a site, most supported first, continued:
ENSG00000258175, ENSG00000203546, ZFAND2AP2, ENSG00000290393, ENSG00000258897, RNU6-1261P, BAZ1A-AS1, BRMS1L, AL162311.3, LOC105370455, ENSG00000258690, AL162464.1, LOC124900349, ENSG00000258487, DOCK11P1, FKBP3, ENSG00000258535, AL139317.1, ENSG00000258993, AL365295.2, CDKN3, MIR4308, ENSG00000259318, LINC00520, LOC102723670,
RN7SL598P, ACTR10, ENSG00000258563, PRKCH-AS1, HIF1A-AS3, SGPP1, AL161756.1, FUT8, RDH12, ENSG00000258623, LOC107984709, EXD2, ERH, ENSG00000259033, ADAM20, MAP3K9-DT, DPF3, AC006146.1, PNMA1, ENTPD5, RN7SL530P, AC013451.2, YLPM1, MLH3, TTLL5,
ENSG00000258829, NRXN3, ENSG00000258743, AL359238.1, AL352955.1, ENSG00000259096, GALC, AL157955.1, FOXN3-AS1, DGLUCY, CATSPERB, TRIP11, ENSG00000258595, SERPINA3, AL390254.1, LOC124903372, RN7SL714P, AL132719.1, ENSG00000276919, SNORD113-5, ENSG00000258404, LOC124900347, IGHV7-27, PDCD6IPP1, NDN,
ATP10A, NSMCE3, LOC105370759, ENSG00000215296, AC009268.2, GOLGA8B, DPH6, DPH6-DT, ENSG00000288808, THBS1, CCDC32, OIP5, NUSAP1, MAPKBP1, SNAP23, AC018362.1, STARD9, FDPSP4, B2M, PATL2, ENSG00000259572, ATP8B4, DMXL2, AC090971.5, MYO5A,
PYGO1, ENSG00000285805, ENSG00000261823, AC090518.1, GCOM1, MYZAP, ENSG00000259250, SLTM, ENSG00000273721, AC012404.2, ENSG00000259675, PPIB, SPG21, SNORD13E, LINC01169, PIAS1, ENSG00000260007, MIR4312, ENSG00000259265, EWSAT1, RPLP1, ENSG00000243568, TMEM202, NPTN, ISLR,
LOC124900369, IMP3, AC105020.6, AC104758.5, DNAJA4, IREB2, CHRNB4, RPL18P11, TMED3, AC021483.2, ENSG00000258010, RNU6-380P, ABHD17C, ENSG00000279834, IL16, ENSG00000284709, ENSG00000259692, ENSG00000259637, ENSG00000279758, SH3GL3, RNU6-796P, RNU7-79P, U7, ZNF774, AC021422.1,
FURIN, ENSG00000289017, LOC124903587, FAM169BP, LOC105371022, ENSG00000230428, PIGQ, RHOT2, UBE2I, TEDC2, ENSG00000260874, PAQR4, LOC100128770, VASN, ENSG00000261442, PPL, ENSG00000285567, MIR193BHG, AC009152.3, GDE1, MIR3680-1, ENSG00000286808, RRN3P3, LOC105371143, ENSG00000289171,
ENSG00000262587, LCMT1P1, LCMT1, LCMT1-AS1, AC016597.2, ENSG00000205534, ENSG00000279583, ZNF689, ENSG00000289491, CTF1, FUS, ARMC5, ENSG00000260012, ENSG00000260347, RPL34P29, AC009166.1, CHD9NB, ENSG00000261056, MPHOSPH10P1, ENSG00000261804, ENSG00000288801, AC009102.1, NUP93, AC009090.1, DRC7,
AC018552.2, GOT2, ENSG00000245768, ENSG00000237901, LINC02165, CDH5, LOC107984807, ENSG00000280334, LCAT, DPEP2, ENSG00000289618, CDH3, ENSG00000260914, AC009032.1, VAC14, ZNF19, ENSG00000289937, ENSG00000279757, PDPR2P, AC099508.1, BCAR1, ENSG00000261776, AC079414.3, LOC101928230, LINC01227,
ATMIN, MIR7854, AC025280.3, ZDHHC7, AC018695.8, C16orf95, C16orf95-DT, BANP, ZNF778-DT, CMPK1P2, AC087392.5, AC090617.3, AC090617.1, HASPIN, ENO3, ZNF594, DERL2, MIS12, LOC124903903, TNK1, ENSG00000214999, VAMP2, AC005695.3, ENSG00000244753, RPL21P122,
CDRT4, AC002553.2, NCOR1, CENPV, AC104024.3, ENSG00000225442, ENSG00000280198, TRIM16L, ENSG00000289213, AC090286.1, ENSG00000290544, AC015726.1, SPECC1-DT, LGALS9, ENSG00000266416, AC104984.5, TMIGD1, EVI2A, RN7SL45P, ENSG00000277511, AC079336.1, LIG3, CCL5, AC243773.1, DUSP14,
RPL23, SNORA21, KRT40, KRTAP1-3, KRTAP4-12, NKIRAS2, DNAJC7, C17orf113, AC067852.3, CNTD1, PSME3, AOC4P, G6PC1, FAM171A2, ACBD4, ENSG00000291175, CDC27, EFCAB13, ENSG00000228782, ENSG00000291120, SKAP1-AS2, ATP5MC1, B4GALNT2P1, PHOSPHO1, AC027801.3,
EME1, ENSG00000278963, AC005920.4, ENSG00000226364, RNU6-1249P, COIL, RN7SKP94, SRSF1, ENSG00000266086, MIR142, RNVU1-34, AC100832.2, USP32, AC006270.1, DCAF7, ENSG00000288894, MIR5047, RN7SL622P, WIPI1, LINC01483, ENSG00000228639, AC097641.2, ENSG00000264659, FDXR, JPT1,
FBF1, RNF157, SNHG16, AC015802.4, SCARNA16, MIR6516, AC111182.1, AC021683.5, LINC01987, AC022966.2, ENSG00000290024, PVALEF, TMEM105, SLC25A10, CSNK1D, COLEC12, MYOM1, DLGAP1, MIR4317, AC006566.1, CEP76, PTPN2, AP005131.4, ENSG00000279962, RNU6-316P,
ENSG00000285595, RNU6-1289P, KCTD1, AC012588.1, CDH2-AS1, ENSG00000289619, AC009831.1, CCDC178, MIR3975, AC090229.1, MIR3929, RPRD1A, ELP2, SLC39A6, ENSG00000288917, LOC101927879, MIR924HG, ENSG00000279034, ENSG00000267088, LINC00907, AC110014.1, ENSG00000267337, AC023421.2, ENSG00000267587, DYNAPP3,
RAB27B, AC007673.1, ENSG00000267112, LINC01905, ENSG00000235028, ENSG00000239659, AC104365.2, LOC100421385, AC090409.1, ENSG00000289724, LINC01924, AC110597.3, LINC01903, AC090337.2, CD226, ENSG00000288828, ENSG00000278971, ENSG00000289131, CNDP2, ZNF516-DT, AC027575.2, CFD, ARID3A, AC005256.1, PEAK3,
AC092068.2, ZNF554, NCLN, NFIC, STAP2, AC011471.2, RPL7P50, MARCHF2, ENSG00000267986, AC008759.3, C3P1, ANGPTL6, ANGPTL8, ZNF69, ENSG00000237273, MIR181D, MIR181C, HACL2, BRD4, HSH2D, C19orf44, CALR3, AC008764.2, MAST3, TMEM161A,
ENSG00000280282, GATAD2A, LPAR2, ZNF253, BNIP3P47, ENSG00000279039, ENSG00000213985, ENSG00000280171, ENSG00000269237, BNIP3P40, SLC7A9, RHPN2, GAPDHS, ZNF529-AS1, AC005625.1, DLL3, SERTAD3-AS1, BLVRB, SPTBN4, RAB4B, ENSG00000171570, TGFB1, ENSG00000255730, CEACAM21, AC243960.1,
RPS19, ERFL, AC005392.1, KLC3, SYMPK, PNMA8B, ENSG00000279161, DACT3-AS1, LOC124904731, PLA2G4C-AS1, CARD8-AS1, SYNGR4, TMEM143, AC022154.1, LIN7B, PRRG2, AC011495.2, BCL2L12, IRF3, PPP2R1A, AC022150.1, TMC4, RDH13, ZNF470, ZNF470-DT,
PEG3, MIMT1, ZIM2, ZNF543, ZNF776, RPS5, MIR4754, ENSG00000280360, MYT1L, ENSG00000290112, ENSG00000229550, GRASLND, ITGB1BP1, AC008164.1, MATN3, AC023137.1, RPS25P3, ENSG00000235497, ENSG00000224361, ENSG00000217643, RPS2P15, CENPA, ENSG00000229122, SNORD53B, AL133243.2,
ENSG00000119812, ARL14EPP1, AC007391.3, ENSG00000290100, MTA3, ENSG00000289082, LINC01819, AC010883.1, ENSG00000219391, PPM1B, ENSG00000273106, ENSG00000285542, RPL36AP14, AC073283.1, MSH2-OT1, ENSG00000201010, STON1-GTF2A1L, ENSG00000237887, ENSG00000231334, EFEMP1, RNA5SP95, RPL37P13, OTX1, AC012368.2, PELI1,
AC023115.1, AC017083.2, RN7SL604P, SMANTIS, RNU2-39P, FBXO41, WBP1, ENSG00000270996, LRRTM4-AS1, RETSAT, ELMOD3, CHMP3-AS1, RPIA, ENSG00000290802, IGKJ5, IGKJ4, IGKV5-2, AC103563.2, ENSG00000287362, SNRNP200, ANKRD36, LOC124900516, CRACDL, LYG2, TXNDC9,
SNORD89, AC068057.1, ENSG00000234177, POU3F3, AC018730.1, NCK2, ENSG00000290119, ENSG00000240935, ENSG00000291125, AC108868.1, AC064869.1, GMCL1P2, ENSG00000227992, CHCHD5, ENSG00000237753, ENSG00000226856, CFAP221, GYPC, LIMS2, GPR39, MGAT5, R3HDM1, RN7SKP286, AC009951.5, ENSG00000235352,
LOC100420430, LINC01911, LOC124900532, LINC01817, RPRM, GALNT13-AS1, ENSG00000234890, CCDC148, AC008277.1, LY75, LY75-CD302, ITGB6, AC092153.1, ENSG00000280105, LOC124906148, FAP, SLC38A11, AC011303.1, AC092162.2, AC019080.5, AGPS, AGPS-DT, PDE11A, ENSG00000231541, CCDC141,
ENSG00000213126, RN7SKP42, CALCRL, SLC40A1, HIBCH, AC093388.1, AC062039.1, PCGEM1, AC096647.1, LOC100419812, RNU6-169P, RNU6-915P, ENSG00000282836, C2orf66, HSPE1, HSPE1-MOB4, AC011997.2, LOC101927687, KCTD18, ENSG00000290906, FLACC1, MTND4LP16, MTND4P29, ENSG00000289294, LOC100132669,
PARD3B, LOC124907968, ATP5POP1, ZDBF2, AC007879.3, RNA5SP116, CRYGA, UNC80, RPE, ENSG00000231017, LINC01878, ENSG00000233581, TNS1-AS1, CRYBA2, ZFAND2B, ENSG00000233868, ACSL3, AC073052.2, RHBDD1, ENSG00000290086, MFF-DT, DAW1, ENSG00000183514, MIR4777, MIR1244-1,
ECEL1P2, ENSG00000237126, ENSG00000289129, SPP2, PRLH, AGXT, MTERF4, DTYMK, ING5, ENSG00000244528, NSFL1C, MAVS, PANK2, RNF24, RPS4XP2, PRNP, MCM8-AS1, PAK5, ENSG00000230990, RPS11P1, AL109838.1, RNU6-228P, SNRPB2, AL034428.1, OTOR,
RIN2, THBD, ENSG00000279447, CD93, ENSG00000227195, BCL2L1-AS1, LOC101929698, NOL4L, BPIFA1, MAP1LC3A, EDEM2, ENSG00000235214, EIF6, UQCC1, GDF5, AAR2, LINC01370, LOC107985380, Z98752.1, KCNK15, LINC01260, AL118522.1, WFDC5, ENSG00000233352, SYS1,
TP53TG5, DNTTIP1, WFDC3, TNNC2, SNX21, AL133342.1, SPATA2, UBE2V1, PTPN1, SALL4, MIMS2, RAE1, ENSG00000215440, ENSG00000276722, ENSG00000276859, AL121917.2, LOC105372703, PSMA7, MTG2, ENSG00000289537, ENSG00000236527, ENSG00000272259, ARFGAP1, PRPF6, SAMD10,
ANKRD20A11P, NEK4P1, CHODL, LINC01687, ENSG00000223488, AP001439.1, BACH1-IT1, MIS18A, OLIG1, AP000282.1, IFNAR1, ENSG00000289238, USF1P1, GART, MIR802, RPL23AP3, RPSAP64, SNORA62, ENSG00000205622, GET1, ENSG00000227406, B3GALT5, LOC124900473, DSCAM, UBASH3A,
AGPAT3, CFAP410, AP001062.2, KRTAP10-7, ENSG00000205424, PCBP3, AJ011931.2, PRMT2, MICAL3, PEX26, AC016027.1, ENSG00000288683, ZNF74, YPEL1, MAPK1, ENSG00000249333, IGLV2-33, ENSG00000223679, BCR, BCRP8, ENSG00000234928, ENSG00000231466, SRRD, LINC01638, AL020994.1,
CCDC117, RPL13AP26, DUSP18, MORC2, LIMK2, BPIFC, LARGE-AS1, ENSG00000232081, Z82244.2, ENSG00000279805, APOL4, Z82215.1, CSF2RB, GGA1, CBX6, CBX7, ENSG00000235647, RPL7P52, TEF, TOB2, ENSG00000289841, RRP7A, TTLL1, SAMM50, ENSG00000224856,
PHF21B, TRABD, AL022328.3, AC018814.1, AC066585.1, THUMPD3, AC026191.1, THUMPD3-AS1, BRPF1, JAGN1, PRRT3-AS1, ENSG00000291224, MKRN2OS, IQSEC1, C11orf98P3, ENSG00000289130, ENSG00000213872, ENSG00000213871, ENSG00000230807, ENSG00000235493, AC116035.1, OSBPL10, ZNF860, ITGA9-AS1, ENSG00000215034,
MOBP, ENTPD3, AC009743.1, LOC124906232, CCDC13-AS1, ENSG00000186448, ENSG00000233509, CCR3, CCR2, ZNF589, LAMB2, UBA7, HEMK1, TEX264, LOC124906237, PARP3, RRP9, SPCS1, AK3P7, ITIH4, CACNA1D, CFAP20DC-AS1, THOC7, ADAMTS9-AS2, ENSG00000242094,
AC134508.2, RNU7-119P, FAM86DP, AC117461.1, LINC00879, GABRR3, FILIP1L, ENSG00000252989, ENSG00000175841, ENSG00000214405, IFT57, RFKP2, SLC9C1, ENSG00000240751, ATP5PBP8, TIGIT, ZBTB20-AS3, AC026341.3, GAP43, LOC105374058, ARHGAP31, POGLUT1, LRRC58, CD86, KPNA1,
LOC107984000, PDIA5, ENSG00000244286, ALDH1L1-AS2, UROC1, CHCHD6, MGLL, ENSG00000239503, RPS15AP16, ENSG00000244065, MIR5704, RPL7P16, CPNE4, NPHP3, NPHP3-AS1, NPHP3-ACAD11, AC022296.4, DZIP1L, ARMC8, LINC01391, AC024933.1, GRK7, ENSG00000244358, PLSCR4, PLSCR5,
CPB1, ENSG00000271711, ENSG00000260234, MRPL42P6, ENSG00000290514, MME, AC104831.1, SSR3, PCBP2P4, IQCJ, RNU7-136P, ENSG00000244571, SLITRK3, LINC01322, MTND4LP10, ENSG00000242178, PDCD10, LRRC77P, MYNN, AC073288.1, LOC102724479, RNU6-348P, RPS27AP8, NLGN1, LINC02015,
KCNMB2, ENSG00000240429, NDUFB5, MRPL47, ENSG00000288698, LOC124906348, PEX5L-AS2, ENSG00000278026, AP2M1, EHHADH, TMEM41A, TMEM41A-DT, LINC02052, AC112907.1, RTP4, ENSG00000288794, ENSG00000236182, RNU6-1109P, ENSG00000238077, CLDN1, ATP13A4, ENSG00000225473, LINC02026, TFRC, SENP5,
ENSG00000289446, IDUA, ENSG00000248155, ENSG00000289414, MRFAP1L1, BLOC1S4, ENSG00000287154, MIR572, ATP5MGP3, AC024132.1, AC097535.1, AC016687.2, AC093689.1, LOC105374409, RNU7-74P, ENSG00000287182, ENSG00000250906, RN7SL691P, GNPDA2, TEC, LOC107986281, LOC100506444, ENSG00000250815, RN7SKP30, PAICS,
AC105390.1, AC013724.1, EPHA5, UGT2B15, ENSG00000249985, UGT2A3, LOC100289568, UGT2B28, ENSG00000249686, ENAM, ENAM-AS1, LOC107986208, GC, LINC02499, CXCL6, LOC643014, ENSG00000250560, SDAD1, LOC339966, HIGD1AP13, ENSG00000248408, RNU5A-2P, RPL7AP26, WDFY3, ENSG00000249262,
DSPP, ABCG2, HERC6, HERC3, MTND1P19, AC110800.1, HMGB3P15, AC034154.1, TSPAN5, ENSG00000250496, ADH1A, BDH2, SEC24B, SEC24B-AS1, ENSG00000225094, LRIT3, EGF, ALPK1, MIR577, NDST3, LINC02502, SCLT1, C4orf33, LOC105377438, RNU6-531P,
ENSG00000196951, TBC1D9-AS1, RNF150, LINC02432, ENSG00000250835, GYPA, SLC10A7, MIR548G, EDNRA, AC108156.1, SNORD73A, AC093599.1, ENSG00000287226, LOC124900922, SPMIP2, RAPGEF2, NPY5R, RPL35AP12, APELA, ENSG00000270336, PALLD, AC079768.4, ENSG00000250968, WDR17, MIR1305,
STOX2, ENSG00000286256, PDLIM3, F11, ENSG00000249539, LOC105377603, ENSG00000248949, AC091965.4, ENSG00000279264, ENSG00000279635, LINC02221, ENSG00000251196, LINC02217, ENSG00000279671, ENSG00000279531, ENSG00000259786, RNU6-363P, AC022447.6, ENSG00000250885, ENSG00000288579, ENSG00000271874, CAPSL, CAPSL-DT, RNU6-1190P, LOC124900202,
RIMOC1, ENSG00000249092, AC008875.3, NIM1K, PAIP1, AC104119.1, PARP8, ENSG00000289056, SLC60A2P1, GZMK, DHX29, MIR5687, PLPP1, ENSG00000248727, AC008391.1, ENSG00000237705, LINC02108, ENSG00000279985, IPO11, RNU6-661P, ENSG00000248846, AC093248.1, KGD4, BDP1, MAP1B,
ENSG00000249293, LINC01332, ENSG00000250071, AC116337.3, GCNT4, LOC124901013, CMYA5, ENSG00000251675, RASGRF2, VCAN-AS1, MIR4280, MIR4280HG, RASA1, ARB2A-DT, ENSG00000272021, ERAP2, MRPS35P2, LOC105379100, RN7SKP57, APC, CMC1P2, SEMA6A-AS2, AC093534.2, LOC124900192, MIR5706,
PRELID3BP8, SRFBP1, SNCAIP-AS2, ZNF608, AC109464.2, ENSG00000249950, ENSG00000250602, AC008588.1, P4HA2-AS1, MIR6830, RAD50, GDF9, UQCRQ, AC109454.2, AC008406.3, CTB-1I21.1, LRRTM2, RNA5SP195, SPATA24, STING1, ENSG00000249689, UBE2D2, AC008438.2, VTRNA1-2, PCDHGA10,
GNPDA1, LINC01844, ENSG00000239602, ENSG00000283653, ENSG00000253618, CCDC69, HAVCR2, ENSG00000251405, RNU6-260P, AC091979.1, ENSG00000279204, CCNJL, ENSG00000254186, HMMR, NUDCD2, ENSG00000253512, AC008708.1, RARS1, FOXI1, LINC01366, ENSG00000288615, FGF18, ENSG00000290019, CREBRF, ENSG00000253172,
NSG2, AC138965.2, ENSG00000289731, KIAA1191, NOP16, HIGD2A, FGFR4, PRR7, ENSG00000249140, FLT4, AL035696.1, AL033381.1, MIR4645, ENSG00000216657, AL359643.2, LYRM4, FARS2-AS2, ENSG00000238221, SLC35B3, ENSG00000181355, AL138885.2, AL138885.3, PAK1IP1, C6orf52, TMEM14C,
NEDD9, RPL15P3, ENSG00000286316, RNF182, ENSG00000285639, AL353152.1, RNU6-263P, SOX4, ENSG00000289368, H4C5, H2AC10P, H2BC10, ENSG00000290789, ZNF322, H2AC13, OR2B2, ENSG00000217539, ENSG00000289467, ENSG00000225173, ENSG00000225797, AL645939.5, USP8P1, ABHD16A, NEU1, EHMT2,
HLA-DOB, FANCE, CLPS, MAPK13, GPR166P, TBC1D22B, TMEM217, TMEM217B, ENSG00000231150, LOC105379699, LINC01276, MRPL2, TTBK1, CRIP3, YIPF3, AL157371.1, LINC02537, NUDT19P4, RCAN2, ENSG00000236164, OPN5, DEFB113, IL17F, ENSG00000218363, NANOGP3,
LRRC1-DT, ENSG00000231441, BAG2, ENSG00000226803, LGSN, LOC128125822, EYS, AL160262.1, COL9A1, MIR30C2, SENP6, LOC105377862, AL451064.1, ENSG00000287294, ENSG00000280232, SNX14, ENSG00000217272, ENSG00000219190, GJB7, GABRR2, ENSG00000224944, RNU6-527P, RNU6-960P, RNU6-1226P, SOCS5P5,
ENSG00000236347, ENSG00000288916, AL138830.1, ENSG00000287933, LOC107986524, ENSG00000277408, TRDN-AS1, RNF217, ENSG00000226149, MIR548AJ1, TAAR6, VNN2, EYA4, HMGB1P17, IL20RA, ENSG00000226004, PBOV1, ENSG00000218499, TXLNB, RN7SKP106, ENSG00000270983, HIVEP2, ENSG00000232618, LTV1, MRPL42P3,
RNU1-33P, LRP11, ULBP2, RNY4P20, AL355297.3, SYNJ2-IT1, AL139330.1, RSPH3, ENSG00000213073, ENSG00000287656, ENSG00000286805, ENSG00000270419, AL450345.1, AL121935.2, ENSG00000235994, AL049612.1, GET4, AC092428.1, RNF216P1, ACTB, RNU6-218P, LINC03016, UMAD1, ENSG00000283549, GLCCI1,
ENSG00000229970, ENSG00000244239, SCIN, CRPPA, RPL21P75, ITGB8-AS1, ENSG00000223866, ENSG00000234513, NUP42, AC005082.1, AC005082.2, GSDME, ENSG00000290106, SKAP2, PRR15, NOD1, GARS1, RNU6-388P, RNA5SP229, DPY19L1, STARD3NL, SNORA20B, C7orf25, HECW1, ENSG00000228903,
EGFR, SEPTIN14, ZNF680, ZNF92, GTF2IP5, RABGEF1, AC027644.3, LOC100967223, TRIM50, CLDN3, HIP1, POR, MIR4651, SNRPBP1, HGF, ABCB1, STEAP4, AC002456.1, HEPACAM2, CASD1, PON3, ENSG00000290101, LOC107986822, RPL21P74, ENSG00000226744,
ASNS, CCZ1P1, ENSG00000284707, TRIM4, CASTOR3P, PPP1R35, PPP1R35-AS1, EPO, AZGP1P2, ENSG00000280004, ENSG00000279482, PMPCB, SLC26A5, ENSG00000290116, AC004839.2, MTND5P8, SMIM30, AC073626.1, AC006159.1, ST7-AS2, RNA5SP240, WNT16, AC073311.1, ENSG00000289345, SPAM1,
AC002057.2, MIR592, IMPDH1, AC008264.2, AC008154.2, WDR91, CHRM2, AC078842.1, LOC100128052, LOC124900246, KDM7A, AGK-DT, EPHA1, RNU6ATAC40P, RNA5SP249, AC006974.1, ENSG00000270200, ZNF212, ATP6V0E2-AS1, AC010973.1, CDK5, KMT2C, LINC01003, PAXIP1, PAXIP1-DT,
ENSG00000225365, TDRP, KBTBD11, ENSG00000255128, AC087269.3, FAM167A, GATA4, TUSC3, AC011586.1, MTND4LP26, LOC100128993, CSGALNACT1, RPL30P9, DMTN, ENSG00000241026, AC105046.2, PEBP4-AS1, RN7SL303P, RHOBTB2, LOC254896, LOXL2, AC104561.4, GNRH1, ADRA1A, ESCO2,
RNU6-178P, ENSG00000254034, RBPMS-AS1, RANP9, MAK16, AF279873.3, AC084024.3, RPL7AP80, AC022733.2, AC103724.3, ENSG00000215179, TMEM68, ENSG00000236814, SDR16C5, AC100814.1, RRS1, RRS1-DT, PPP1R42, RNA5SP268, LINC01603, SULF1, TERF1, TMEM70, DSTNP3, ENSG00000253777,
ENSG00000253760, AC022778.1, ENSG00000290914, SLC10A5P1, LINC02235, LOC100420845, E2F5, CNGB3, PARAIL, ENSG00000253394, ENSG00000254182, TMEM67, INTS8, CFAP418, CFAP418-AS1, NIPAL2, ENSG00000253468, MIR7705, ENSG00000271560, GRHL2, GRHL2-DT, ENSG00000289048, ENSG00000253923, AC012213.2, ENSG00000253228,
ENY2, TRPS1, SAMD12, TNFRSF11B, DSCC1, DERL1, RNU6-628P, TYW2, PRNCR1, AC018714.2, LOC124902022, LOC124900265, AC131568.1, ENSG00000254255, ENSG00000283197, ENSG00000278454, MIR30D, AC083843.2, ENSG00000253971, ENSG00000255530, DOCK8, DOCK8-AS1, ENSG00000224092, GLIS3, AK3,
AL136980.1, BRD10, MIR4665, AL354694.1, LINC01235, AL159169.3, AL161909.2, SLC24A2, IFNA11P, MTAP, ENSG00000264545, LINC01239, AC017067.1, LINGO2, TZMP1, TCEA1P4, DNAJA1, PRSS3P4, AL356489.4, ENSG00000228352, ENSG00000232983, MIR4476, RNU6-677P, TRMT10B, ADGRF5P1,
ENSG00000236998, AL354794.1, RN7SL570P, LOC100420790, ABHD17B, C9orf85, PCSK5, ENSG00000234819, ENSG00000289440, RMI1, ENSG00000213711, SHC3, AL353150.1, ENSG00000229694, ENSG00000289123, PTPDC1, ENSG00000229345, ZNF782, SEPTIN7P7, TGFBR1, PLPPR1, RNF20, PPP3R2, ENSG00000234323, LOC340512,
ENSG00000169253, TXNDC8, GNG10, SNX30, AMBP, COL27A1, ENSG00000230284, LOC101928748, LOC101928797, LHX2-AS1, ENSG00000236643, SCAI, RABEPK, GAPVD1, NIBAN2, LOC124902280, AL360268.2, SLC27A4, ODF2, IER5L, UBE2V1P4, AK8, SPACA9, SURF1, SURF2,
ADAMTS13, BRD3OS, RXRA, PMPCA, ENTR1, ENSG00000224662, TUBB4B, MT-ND2, MT-ND1, MT-TL1, MT-TI, MT-TQ, MT-TM, MT-ND3, MT-ND4, MT-CO3, MT-TG, MT-TR, MT-ND4L, MT-TT, MT-TP, GYG2, ARSL, ENSG00000228459, MIR4770,
PUDP, RNU6-800P, ARHGAP6, MSL3, ENSG00000282840, ENSG00000231211, TCEANC, OFD1, CA5BP1, RBBP7, ENSG00000225066, RN7SKP183, ENSG00000288832, ACOT9, ENSG00000228464, DMD, PRRG1, ENSG00000250349, RPS11P7, BCOR, AC092268.2, RN7SL144P, AL133329.1, NDP, AC136489.1,
ENSG00000236751, CHST7, JADE3, ENSG00000196741, ZNF630, FTSJ1, ENSG00000279528, AC115618.2, PCSK1N, SLC35A2, GPKOW, MIR532, MIR188, FAM156A, SPIN3, AMER1, AL356317.2, HEPH, ENSG00000228328, OPHN1, MED12, RHOG2P, OGT, HDAC8, ENSG00000285547,
FTX, MIR374A, MIR545, SH3BGRL, HMGN5, HDX, ZNF711, POF1B, RPL7P55, TRMT2B, CENPI, AL035427.1, GPRASP3, TCEAL1, TMSB15B, ENSG00000231728, ENSG00000288597, RIPPLY1, CLDN2, DNAAF6, NUP62CL, ACSL4, ENSG00000289365, NUDT19P6, GLUD2,
MEMO1P4, XPNPEP2, RPL21P133, PLAC1, SMIM10, ENSG00000228372, ENSG00000290806, INTS6L, INTS6L-AS1, MIR505, MTND2P39, ENSG00000233070, LINC00278, PRKY, GYG2P1, ENSG00000226863, TXLNGY, ENSG00000286448, LINC01409, RNF223, LINC01342, TNFRSF18, AL589702.1, AL512413.1, MEGF6,
LRRC47, RPL22, ENSG00000226944, THAP3, RNU1-8P, PER3, ENSG00000227634, RPL7P7, AL357552.2, SPSB1, RPL9P11, MIR5697, PGAM1P11, AL354956.1, UBIAD1, TNFRSF1B, MIR7846, VPS13D, DHRS3, AC254633.1, ENSG00000288927, CFAP107, ENSG00000215909, DNAJC16, PLEKHM2,
LOC105376805, SDHB, RCC2-AS1, UBXN10, VWA5B1, AL139254.3, CAMK2N1, ENSG00000289402, HP1BP3, ENSG00000236936, ENSG00000234397, ENSG00000237200, C1QA, ENSG00000289692, ENSG00000261326, AL109936.6, ID3, RPL11, FUCA1, RNU6-1208P, MAN1C1, LOC124904769, RPL32P6, TMEM222, SYTL1,
CD164L2, ENSG00000270605, SNORA16A, YTHDF2, ENSG00000289291, AL009181.1, EPB41, RPL27P4, RN7SL371P, ENSG00000215900, ZBTB8A, S100PBP, GJB3, GPR199P, TMEM35B, ENSG00000284773, ZMYM4, C1orf216, CDCA8, AL035404.2, LINC02811, RLF, ZFP69B, ZNF684, CITED4,
AC119677.1, ENSG00000215893, P3H1, C1orf50, ENSG00000283580, C1orf50-AS1, ARTN, DPH2, B4GALT2, RPS15AP11, PTCH2, ENSG00000226499, PRDX1, RPL6P1, AL358075.1, RAD54L, MKNK1, CYP4B1, CYP4A44P, PDZK1IP1, RPL21P24, ENSG00000291246, AL391844.1, FAF1-AS1, KTI12,
AL445685.1, ENSG00000285839, TXNDC12-AS1, ENSG00000237663, CC2D1B, ECHDC2, YIPF1, USP24, AL136985.1, ENSG00000229332, AC099791.4, ENSG00000236646, KANK4, ANGPTL3, DOCK7, DOCK7-DT, RN7SL488P, ROR1, ENSG00000228056, CACHD1, LEPR, MIR3117, HNRNPCP9, DIRAS3, DEPDC1,
AL033530.1, ENSG00000226324, AC135803.1, LHX8, SLC44A5, AC092813.1, LOC100418965, ST6GALNAC5, RNU7-8P, RNU6-1102P, ENSG00000288822, RPL7P10, LINC01362, LOC124904808, DNASE2B, MCOLN3, ENSG00000280099, RN7SL583P, ENSG00000235308, ENSG00000284637, GBP1P1, AL596214.1, CDC7, TMED5, CCDC18,
F3, ENSG00000288736, SLC44A3-AS1, AC092802.2, LOC105379825, RN7SKP270, AC118553.1, ENSG00000283761, AC099670.3, ENSG00000230402, LINC01709, ENSG00000233359, VAV3-AS1, HENMT1, STXBP3, GPSM2, AMPD2, GNAT2, LINC01397, SLC6A17-AS1, SLC16A4, AL355816.1, CHIAP1, CHIAP2, C1orf162,
PPM1J, ENSG00000261595, RLIMP2, LOC124900438, NHLH2, ATP1A1, AL390066.1, ENSG00000231072, TRIM45, ENSG00000228453, ENSG00000224238, GAPDHP74, ENSG00000198857, AL592494.1, GPHRA, PEX11B, GNRHR2, AC244394.2, AC241644.3, RNVU1-22, RNVU1-21, MIR5087, RNVU1-1, RNVU1-27, H2BC19P,
H2AC18, ENSG00000290791, H2BC20P, H2AC20, AC242988.1, ENSG00000203804, C1orf56, RNY4P25, TUFT1, AL365436.2, RPS10P6, CELF3, C2CD4D, THEM5, THEM4, TCHHL1, CCDST, FLG, LCE3E, LCE3D, LCEP1, SPRR1B, RNU6-160P, S100A3, INTS3,
RAB13, ENSG00000285641, MIR5698, PYGO2, ENSG00000271380, FLAD1, MTX1, SCAMP3, FDPS, AL353807.2, DAP3, ARHGEF2, RHBG, ETV3, ENSG00000286073, CD1D, AL138899.1, OR10R1P, PYDC5, OR10J2P, OR10J1, ENSG00000231100, DUSP23, PIGM, ENSG00000234425,
USP21, AL590714.1, NR1I3, SDHC, ENSG00000285636, UAP1, RNU6-171P, RXRG, RPL26P12, FAM78B, CD247, AL359962.1, MPC2, ENSG00000229612, AL031726.2, LINC00970, ENSG00000234604, FIRRM, METTL18, MRPS10P1, AL162399.1, LOC646804, FMO3, FMO2, AL021026.1,
SRP14P4, ENSG00000233328, ENSG00000230630, RNU6-693P, PRDX6-AS1, TEX50, GPR52, ENSG00000260990, ENSG00000120341, CRYZL2P-SEC16B, RALGPS2, ENSG00000289432, ENSG00000232750, ENSG00000231905, FAM163A, LINC01686, ENSG00000260976, TRMT1L, SWT1, ENSG00000233583, PTGS2, ENSG00000273129, PLA2G4A, ENSG00000223847, AL591504.1,
AL591504.2, AL136987.1, CFHR3, ASPM, ENSG00000237861, ENSG00000290125, TNNI1, PHLDA3, ELF3, ENSG00000234678, LINC00303, PLEKHA6, LRRN2, LEMD1-AS1, RNU2-19P, IL19, ENSG00000225712, CAMK1G, HSD11B1, HSD11B1-AS1, ENSG00000279333, AL360091.1, ANGEL2, AC011700.1, ENSG00000283518,
ENSG00000232809, LINC01653, ENSG00000225561, SNORA36B, MIR664A, SNX2P1, XRCC6P3, ENSG00000227925, CAPN2, NVL, CNIH4, MIR4742, AL596330.2, ENSG00000286719, AL117348.1, RPS3AP7, LOC124900442, ENSG00000282111, AL117350.1, CCSAP, ENSG00000288862, AL160004.1, NUP133, ENSG00000223635, RNU4-21P,
CAPN9-AS1, ARV1, MIR1182, RNU5A-5P, AL360006.1, COA6, COA6-AS1, TARBP1, ENSG00000227962, B3GALNT2, GPR137B, ERO1B, ENSG00000289628, CHRM3, CHRM3-AS2, RPS7P5, RPL36P6, FH, OPN3, CHML, AL133390.1, CEP170, SDCCAG8, AL662889.1, ENSG00000289439,
RNU6-999P, CHCHD4P5, ENSG00000235021, ENSG00000223519, OR3D1P, OR13G1, OR14A16, OR6R1P, OR2L13, PGBD2, PFKP-DT, LINC00703, ENSG00000270427, PFKFB3, PRKCQ, PRKCQ-AS1, SFMBT2, ENSG00000289920, SEC61A2, MIR548AK, CCDC3, MCM10, SEPHS1, ENSG00000289585, ENSG00000225112,
RNA5SP302, TRDMT1, VIM, ENSG00000229190, SLC39A12, AL450384.1, MTND2P16, MTND1P37, ENSG00000238246, RN7SKP37, AL158211.1, ENSG00000277563, THNSL1, LINC00836, APBB1IP, HSPA8P3, LRRC37A6P, AL390866.1, ENSG00000282996, BAMBI, RNA5SP308, SVIL-AS1, LOC105376473, ZEB1-AS1, ENSG00000228816,
MTND4LP11, AL121748.1, NRP1, ELOBP4, AL117336.1, RNU6-1167P, GJD4-AS1, ENSG00000236514, LINC00839, ENSG00000237389, RPL21P88, LINC00841, CXCL12, NCOA4, ANXA8L1, ENSG00000285402, GLUD1P2, ANXA8, ENSG00000270369, AC060234.3, C10orf71, AL117341.1, ASAH2B, AL589794.2, ENSG00000236944,
RPLP1P10, AC026391.1, SLC16A9, MRLN, LINC01553, CABCOCO1, RTKN2, LINC02671, AL133551.1, DNA2, VPS26A, NEUROG3, LOC101929021, LRRC20, ASCC1, ANAPC16, DNAJC9, DNAJC9-AS1, ENSG00000279689, VCL, AC010997.3, ZNF503, ZNF503-AS2, ENSG00000272692, AL589863.2,
RN7SL518P, ENSG00000225652, RPS24, ENSG00000228683, LINC00857, AL603756.1, RNU6-325P, RNU1-19P, MMRN2, BMS1P3, ENSG00000272508, ENSG00000234192, AL157394.3, AL365434.1, ENSG00000180581, ENSG00000273497, BTAF1, IDE, RPL11P4, ENSG00000237417, RNA5SP323, LGI1, ENSG00000280485, DNTT, RPS2P36,
PIK3AP1, LOC112268065, PGAM1, GOLGA7B, GOLGA7B-DT, HPSE2, GOT1-DT, CHUK, ENSG00000227492, BLOC1S2, HIF1AN, KAZALD1-DT, LINC01514, RNU2-43P, C10orf95, TRIM8, ENSG00000213061, PTGES3P4, SLK, ENSG00000289744, ITPRIP, LINC02661, ADD3-AS1, RPL7P35, ENSG00000288938,
PLEKHS1, CCDC186, MIR2110, VWA2, HSPA12A, ENO4, LINC02944, FAM204A, DENND10, ENSG00000228485, NACAP2, ENSG00000223455, LINC01153, MIR3941, ENSG00000288757, ENSG00000232334, UROS, RNU2-42P, FANK1, AL390236.1, ENSG00000287997, RPL5P28, ECHS1, AL360181.4, AP006621.2,
PIDD1, RPLP2, AC127526.5, AC127526.4, LOC101927708, TRPC2, ART1, TRIM21, ENSG00000291144, TRIM68, OR51A9P, OR51L1, OR51V1, HBG1, ENSG00000229093, OR51B5, ENSG00000290653, OR52B5P, TRIM22, APBB1, MRPL17, ENSG00000254712, OR10A4, LOC283299, CASC23,
LMO1, LOC124900315, RPL27A, RNU7-28P, ENSG00000254719, IRAG1, EIF4G2, LOC101928053, H3P33, LINC02751, ENSG00000254789, ENSG00000289116, AC103794.1, RN7SL188P, AC124798.1, USH1C, SAA4, GTF2H1, ENSG00000256282, SPTY2D1, CSRP3, NAV2-AS4, MIR8054, RNU6-783P, AC021698.1
